Gene list: GTPase activity (GO:0003924)
Species: Caenorhabditis elegans
Database: WormEnrichr library GO Molecular Function GeneRIF Predicted zscore
Set type: genes predicted for the term from their co-expression with genes already linked to it

Genes (200):
rbc-1, mfsd-6, cam-1, lrch-1, DH11.5, dlg-1, sax-3, daf-5, syd-2, glc-3, F26F12.3, mapk-15, pde-3, Y39G10AR.11, fmi-1, egl-10, olrn-1, klc-2, chd-7, syg-1, lst-6, hif-1, coh-1, sam-10, zfp-1,
marc-5, cbp-1, R10F2.5, snx-27, pkc-1, daf-1, nca-2, ddr-1, anoh-2, ccb-1, egl-27, T04C9.1, unc-26, ZK287.1, mgl-3, afd-1, cpna-5, magi-1, F10E7.9, Y64G10A.7, ten-1, jac-1, sup-37, daf-3, lad-2,
unc-18, lin-14, unc-108, madd-2, che-3, vab-1, gpb-1, C29H12.6, K09F5.6, ida-1, hda-4, pis-1, dgk-3, grk-1, F28E10.1, ceh-24, mig-39, plc-1, Y97E10AR.1, dip-2, egl-30, tbc-8, pqn-41, cest-19, dyn-1,
apa-2, cnt-2, bug-1, tol-1, plx-1, T28D6.4, zfh-2, dmsr-8, rpm-1, dpy-21, unc-13, Y54G2A.26, let-526, gpcp-1, lin-59, ehs-1, unc-79, T28D6.5, nrx-1, cha-1, mig-10, zag-1, sul-2, Y43F8C.3, unc-44,
wnk-1, efn-4, unc-103, sipa-1, cfi-1, unc-33, sad-1, unc-41, jnk-1, egl-2, unc-34, M02E1.1, frm-8, bam-2, unc-2, unc-53, H10E21.5, toe-4, jip-1, dep-1, syg-2, vps-50, set-16, nhl-3, pll-1,
F07C6.4, unc-16, pitp-1, plx-2, dgk-1, sax-7, cla-1, F53C3.5, B0198.3, trk-1, gogo-1, K05F1.6, csk-1, wdfy-3, qui-1, mig-38, unc-70, unc-14, gbb-1, F28C1.3, ubc-17, sma-9, rimb-1, rig-1, zoo-1,
spc-1, fmil-1, rgs-6, C03H5.6, daf-19, cls-3, prhg-1, rbf-1, max-1, ldb-1, ddr-2, rpi-2, ctbp-1, Y73F8A.5, gpa-7, unc-10, miz-1, aex-3, F54C8.6, F33G12.6, lat-1, nlr-1, unc-80, M03C11.1, rgs-1,
nrsn-1, toca-1, K10C3.4, syd-1, F25F8.1, pac-1, mpz-1, W03G11.4, T28B11.1, dop-5, slo-1, gei-8, F32B5.7, cdka-1, ptp-1, ckr-2, unc-7, rin-1, ptp-3, twk-2, mel-11, Y50D7A.8, R04E5.8, trp-2, unc-73
